GO term: snoRNA guided rRNA pseudouridine synthesis
Species: Xenopus tropicalis
Database: Gene Ontology annotations
Description: The intramolecular conversion of uridine to pseudouridine in an rRNA molecule during ribosome biogenesis using a snoRNA guide that targets the position of pseudouridylation.
Identifier: GO:0000454
Parent terms: is a rRNA pseudouridine synthesis
Aspect: biological process
Evidence codes: IBA biological aspect of ancestor

Genes annotated directly (1):
- gar1 (GAR1 homolog, ribonucleoprotein): involved in, IBA
